# KLF1 (KLF transcription factor 1)

Organism: Homo sapiens
Source: ChEA3 tissue library, circulatory
Content: genes co-expressed with the factor in samples of this tissue

Co-expressed genes (300):
RP11-216M21.4, CCER2, FRG2JP, RP11-350O14.18, ASB12, RP11-381E24.4, RP11-811I15.1, RPL39P34, PRR23D2, TRIML1, RP11-788A1.1, CCT8L1P, PRR23D1, XXBAC-B476C20.10, PMPCA, RP11-73B2.6, H4C10P, TBC1D3H, RP11-144G6.13, NIFKP7, RP11-370I10.4, CTD-2545M3.6, GSS, CATSPERQ, ZNF256,
IRX5, OVOL2, AC004840.8, ANKRD63, SLC26A10P, NIFKP6, AC004461.4, RP11-146E13.5, RP11-96J19.1, PGLYRP4, ATP6V0D1, BEGAIN, CIR1P2, LRTM2, TMT1B, RP11-727A23.1, RP5-930J4.5, AP003385.2, CTB-31C7.3, SYNGR3, RBM22P5, EIF3I, EXOGP1, ACOT7, DFFBP1,
RGS20, APOM, TUBB4BP3, RP11-613M5.1, RP1-34B20.4, POLR2C, SMIM45, TUBB3, APEH, CDK5R2, TUBB8P11, PCCB, DQX1, OR7E23P, AC114737.3, RP5-1116H23.1, PLEK2, GREP1, ATOH7, RP11-170N16.1, ACY3, RP13-644M16.5, HDAC3, ERI3, CYP4F29P,
FAM43B, ERAS, C1GALT1P3, ATG101, MAPKAPK3, AC254788.1, NDUFV1, CPNE7, LRRC4B, UCN2, CCNQ, RBM11, ADGRB1, ATAD3A, FOXN1, NCOR1P1, CHMP1A, AIFM3, UQCRC1, POMGNT2, AHCY, KRT83, MT1CP, FASTKD4, HUS1B,
CLCF1, BAK1, CLPTM1L, HMOX1, POMGNT1, TUBB8B, HTR6, FBXL16, SEPTIN14P12, SACK1H, BRMS1, KHDC1L, BOP1, SLC25A1P1, SLC29A4P2, KRT32, AC092384.1, RARRES2P6, PRR5-ARHGAP8, COX8A, KTI12, GAGE12E, CCDC74A, CTC-455F18.3, EIF6,
CCDC74B, TRBV5-4, SDHB, TMX2, ATAD3B, ABCF2, S100A2, RTF2, AFM, FAHD2B, MT1JP, CYP4F33P, PPP1CA, CYC1, ZNF602P, GAB4, TBCB, OTX1, EOLA2, RP11-44N21.2, NOC2L, SH2D5, RP11-98D18.7, DEF8, PHB1,
PYCR3, FOXD4L1, CC2D1B, ASPNAT, NME2, ZNF593, GHRH, EEF1D, KRTAP2-4, RRP9, IL22RA1, HES3, RP11-501C14.7, AHSA1, HTR3C, RP11-578O24.2, HSD17B10, PEBP1, TOMM34, UQCRH, HESX1, AURKAIP1, C1orf216, S100A6, CTU2,
ENO1, MVD, IL13RA2, WDR46, AKR7A3, CCT2, ALKBH2, TMEM97P1, TUBB8P7, CTD-2575K13.6, UBE2S, RP11-241F15.1, MAD2L2, ENTPD6, AC016629.7, CCT3, CCNO, UGT2B7, MRPL37, H2AZP5, CENPV, PSMD8, FAM156B, TMEM52, RP11-571M6.15,
RAB34, RP11-448K10.1, RUVBL2, TLCD1, DPP3, GPR50, KCNK9, HSPBP1, KREMEN2, PRPS1, NCAPH2, RPUSD3, UBAC1, ZBED2, NFS1, CFAP144, RP11-173M1.5, NME1, RP11-231P20.5, RP5-1073F15.1, SLC27A4, RP11-551L14.7, DPH2, RP1-228P16.1, AC007325.4,
RP11-15H20.2, SLC61A1, LRWD1, FIBCD1, AC105402.3, GRIN2C, STK11IP, GABRA6, LARGE2, DUS2, GAGE2A, TOMM40, TRAF4, MRPS15, IL36G, NUDT1, RP13-766D20.1, OR2AT1P, CENPVL1, RP11-141O19.1, GRWD1, GRK6, RP11-109N23.6, ADISSP, HCN2,
RPS6KA4, LY6K, LAMTOR3P1, KRT74, ZMYND19, TMEM89, NOTUM, RP11-38J22.2, CLPSL2, KATNB1, IL36A, RECQL4, TRIM7, THAP4, CATSPERZ, POLD2, MRTO4, ARF5, MECR, KRT8P34, CSPG5, FBXO2, EIF3B, SNX11, FTCDNL1,
DLX1, SPR, RP4-800M22.1, CALCR, COMMD9, ELFN1, SLC35H1, ITPKA, BRSK2, HENMT1, NUP85, RP11-1212A22.8, MDH2, HARS1, FAM81B, ASB13, RBFA, ROPN1L, TBC1D3G, SH3BP5L, SNRPB, TIMM23, PRDX1, SNX18P26, AC006960.5
